Life stage: 4-days post-L4 adult hermaphrodite Ce
Species: Caenorhabditis elegans
Database: WormBase development annotations
Description: At 20 Centigrade: 96-120 hours after L4-adult molt. 7-8 days after first cleavage.
Identifier: WBls:0000067
Parent terms: is a occurrent; is a C. elegans life stage occurring during adulthood; part of adult hermaphrodite Ce

Genes expressed at this stage (1):
- mir-83 (ncRNA): WBPaper00055950
